Structure: ABalaaaalp
Species: Caenorhabditis elegans
Database: WormBase anatomy annotations
Description: embryonic cell
Identifier: WBbt:0006613
Parent terms: is a embryonic cell

Genes expressed here (3):
- egl-18 (Putative transcription factor egl-18): WBPaper00004833
- elt-6 (Transcription factor elt-6): WBPaper00040986; WBPaper00004833
- hcp-3 (Histone H3-like centromeric protein hcp-3): uncertain, WBPaper00005281
